# Primary Lymphedema with Myelodysplasia

Organism: Rattus norvegicus
Source: Rat Genome Database disease ontology annotations
Evidence codes: ISO sequence orthology

Genes annotated directly (2):
- Txnrd3 (thioredoxin reductase 3): ISO from ClinVar PMID:19449416
- Gata2 (GATA binding protein 2): ISO from ClinVar PMID:20040766 | susceptibility, ISO from OMIM

Identifier: DOID:9008754
Synonyms: DEAFNESS-LYMPHEDEMA-LEUKEMIA SYNDROME; Emberger syndrome
Parent terms: is a myelodysplastic syndrome; is a lymphedema
